# negative regulation of endothelial cell proliferation

Organism: Homo sapiens
Source: Harmonizome dataset GO Biological Process Annotations
Set type: biological process
Association: gene-biological process associations from curated gene annotations
Measurement: association by literature curation

Any process that stops, prevents, or reduces the rate or extent of endothelial cell proliferation. (Gene Ontology, GO_0001937)

Genes (28):
ACVRL1, AIMP1, APOE, APOH, ATP5F1A, ATP5IF1, CAV1, CAV2, CNMD, DLL4, GDF2, GHRL, GJA1, KRIT1, NF1, NR2F2, PDCD10, PTPRM, RGCC, SCG2, SPARC, STAT1, SULF1, TGFBR1, THBS1,
TNMD, VASH1, XDH

Link: http://amigo.geneontology.org/amigo/term/GO:0001937
